Disease: X-linked myopathy with excessive autophagy
Species: Xenopus laevis
Database: Alliance of Genome Resources disease annotations
Description: A myopathy that is characterized by childhood onset of progressive muscle weakness and atrophy primarily affecting the proximal muscles in males between 5 and 10 years old, has material basis in mutation in the VMA21 gene on chromosome Xq28.
Identifier: DOID:0050760
Synonyms: MEAX; XMEA
Parent terms: is a X-linked recessive disease; is a myopathy
Evidence codes: IEA electronic annotation

Associated genes (1):
- vma21.L (VMA21, vacuolar ATPase assembly factor L homeolog): implicated via orthology, IEA based on VMA21 (Hsa)
